Organism: Homo sapiens
Source: ChEA3 tissue library, heart
Content: genes co-expressed with the factor in samples of this tissue

Co-expressed genes (300):
FGFR4, VRTN, FOXH1, KDF1, NKX1-2, AP1M2, GABRQ, EPHX3, TERT, CD24, ADGRG5, L1TD1, TMEM125, CBLC, SELENOV, EPHA1, NUDT10, GLDC, KRTCAP3, ZFP42, GNG4, CRIPTO, P2RX2, RCC2, CDCA5,
TTLL6, HMGB3, CRYBG2, CARMIL2, PHF21B, SEPHS1, DRAXIN, CLDN3, ZIC3, KCNQ2, KCNK5, FBL, CLDN6, SALL2, USP44, TMEM132D, LHFPL4, NCAN, SULT4A1, ORC1, CRABP1, NKAIN1, SYT6, LSR, PSRC1,
FGF19, NLRP2, SBK1, GUCA1A, LIN28A, CHEK2, LARGE2, TCERG1L, PRR35, RAD54L, LPAR2, CRB3, RHOV, TEX19, CENPH, INAVA, ESRP1, PALM3, MAD2L2, RNASEH2A, PRSS8, ESRP2, ETV4, SNRPA, ZNF589,
SEMA6A, CKMT1A, KIF5C, MATK, CYP2S1, FAM220CP, AUNIP, CKMT1B, FOXI3, NMU, PRKCG, CPNE9, SINHCAF, HSP90AB1, TESMIN, GPC2, CDC20, MAP7, TMEFF1, DPPA2, KIF5A, CARMIL3, PKMYT1, EIF4E1B, DENND1C,
PAK1, CALB1, POU5F1, ARHGEF16, C19orf84, PMAIP1, CRYGEP, GABRA3, GAL3ST1, IGLON5, ECEL1, ZDHHC22, TOP1MT, FGF4, NUTM1, RMI2, FRAT2, FCHO1, RASAL1, SALL4, EEF1A1P17, GPR143, CELSR3, SPINT1, TMPRSS2,
AC104131.1, PIF1, GRB7, PIMREG, RND2, GABRA5, LMTK3, CLDN7, CRIPTO3, RP11-240B13.2, NLRP7, HTR2C, KIF21B, PASK, CORO2A, GPRIN2, MTA3, FA2H, DEPDC1B, PHC1, NANOGP8, KREMEN2, MYBL2, PTMA, RPS6KA1,
PDZD4, RP11-759L5.2, VASH2, EPCAM, PIPOX, RP6-24A23.6, FBXO2, ZNF649, RP11-104D3.2, SYN3, SLC4A11, ZNF581, PAICS, UGT3A2, ALPL, CDC20P1, SLC7A3, UTF1, MCM7, DPEP3, C1orf94, KLK8, KCNG3, ST8SIA3, RPSAP28,
HTR3A, KDM2B, KLHDC7A, ANKRD24, NELL2, NPM1, SOX2, HMGA1P1, CFAP95, DSCC1, MREG, ZSCAN10, TUBB, ZIC2, GRHL3, DNMT3B, UBE2C, KIF2C, CNIH2, MFSD6L, ZNF296, CD164L2, SKA3, CDCA8, NLN,
AC022182.2, SALL3, UNG, UTP18, TUBB8, UNC5A, CAMKV, CLN8, SMIM24, VSTM2B, PLK1, NANOGP2, NCAPG2, DBNDD1, RCOR2, RAB39A, SPAG5, DLGAP5, GPC4, TUBB4A, LEFTY1, FZD7, SEPTIN3, CKS1B, RPSAP11,
FBXL16, NPM3, CILP2, RPL10L, RP11-369G6.2, ALPG, ABRACL, TP73, SNRPB, UBBP1, CDH1, CYP26A1, FOXB1, RP11-214N15.5, WDHD1, RP11-296A18.5, PCSK9, RP11-389O22.4, TUBB8P7, TAFA5, TEDC2, C2CD4C, RPS23P7, CNMD, TIMELESS,
RP11-640N20.6, DCAF12L1, AEN, STX3, GRIK5, EEF1A1P15, RTBDN, HTR1D, ZNF165, RPL4P3, SLC5A6, CCNB1, HMGA1, TERF1, RP11-538P18.1, RUMY2, RP11-543B16.2, RAB25, KLK13, MAGEA4, RTN4R, FBN3, ACTB, FAM120A2P, BCL2L12,
CDC25C, UBE2SP2, CAPG, FAM131B, RP11-166J22.1, CAMSAP3, PNPLA5, DISP3, CRYGD, MIS18A, OVOL2, FNDC11, BUB1B, EEF1A1P12, DQX1, PSIP1, PROKR1, EEF1A1P7, SUSD3, CCNB2, RPS2, POC1A, FKBP1B, MCM6, TSGA10IP

Transcription factor: FOXA3 (forkhead box A3)
